Organism: Homo sapiens
Source: ChEA3 tissue library, osteoblast
Content: genes co-expressed with the factor in samples of this tissue

Co-expressed genes (300):
UTP14C, TMEM167B, GPX8, ERLEC1, ATP6AP2, RNF146, ITFG1, GPR107, PPIC, SLC37A3, ZNF671, SPARC, SSH1, ZNF134, TOR1B, ZC3H7A, CAMTA2, ZNF561, BTRC, CDC16, SLC35B3, BMP1, ZNF287, PEX11B, REEP5,
EXD2, EDEM3, ATAD1, TMEM267, ENTPD4, ZNF449, HERPUD1, SEC24B, PRKAB2, VPS26B, ZNF425, ZSCAN21, NDFIP1, SEC24D, COPZ2, SACM1L, AMMECR1L, WBP1L, GLT8D1, ALG2, VCPKMT, RNF6, FAN1, SLC30A5, ZNF30,
RTN4, UBE2H, LIG4, ZFP69B, FZD6, PON2, MAP4K5, SH3GLB1, TBC1D20, ZNF597, TM2D3, TM9SF3, COG3, PLPP5, DNAJB9, ZNF550, FSTL1, PGM3, ZNF112, COG5, RAB1A, MARCHF6, MEF2A, PAFAH2, PIAS3,
ALDH1L2, STK38, TMEM117, ZNF211, KLHL20, TM9SF2, ZNF248, RAB18, GSPT2, ZNF354A, KMT5B, TAX1BP1, ZFC3H1, UBA5, ZNF582, PXDN, DEGS1, SS18L1, JRKL, JKAMP, SRSF8, TMEM254, AC068279.3, NOMO1, ADCY6,
GOLPH3, SIDT2, PTPRM, TERF2IP, BMS1P16, CALD1, PDPK1, OAT, NEMF, POGLUT2, PRKACB, ZNF260, MSRB3, MEX3C, POFUT2, CLCC1, GORAB, LMF1, ARMCX2, ZNF189, ZNF45, CCDC174, CCDC186, VPS37A, ROR1,
ZNF154, TMEM181, ABHD13, RNF19A, DIPK1A, LIMS2, GFPT1, TTC13, CYB561D1, GLUD1P3, MOSMO, HGSNAT, NPTN, LYSMD3, ZNF607, ZNF251, CCNT2, MFAP2, UBE2Q1, GPC4, ELMO2, ZNF420, ATF7, CHPF2, ATL1,
UBXN4, ATRN, AKIRIN1, ZNF816, NFE2L2, NCDN, OSTC, UNC50, C17orf107, TMEM168, HEATR5A, MSL1, SEC63, CSRNP2, ZNF418, ITGAV, MAP1LC3B, ZNF860, ITGA11, ZNF565, TMEM263, ENDOD1, CASTOR1, GPBP1L1, BGN,
RPS4XP16, ATP2C1, PARVA, ZNF155, CD164, RWDD3, ZNF182, THBS3, SYPL1, SARAF, NAP1L3, ZNF569, ZNF827, EIF4G3, RP11-111K18.1, CPEB2, PPP1R15B, LSMEM1, ARL6IP5, SAXO4, MAPRE3, IZUMO4, EXTL2, C1orf52, PTPN21,
EOGT, UBFD1, CAPRIN2, SLC39A6, SLC7A6, DCAF10, IGFBP7, C19orf18, DAAM1, UBQLN2, YTHDF3, FEM1B, NARS1, SCYL2, CUEDC1, ADCY10P1, ZNF10, DUSP8, LAMB1, CALU, ZDHHC17, EDIL3, POGLUT1, NCOA3, ZNF140,
PDXDC1, ZNF146, WDR26, ADAM9, MFAP3, L3HYPDH, MBD1, GOPC, PPP2CB, GALNT10, N4BP1, LRP6, WASL, ASNS, COL5A1, PRDM2, TRAF5, CCDC47, UPRT, MYADML2, PAFAH1B1, GCC1, TMEM39A, CDKN2B, GCNA,
RNF11, ZMYND11, COL5A2, C11orf24, RNF103, ZKSCAN7, ZNF329, MTF1, SYNJ1, DCAF5, CPQ, RBAK, TUSC3, ZNF404, TMEM47, PRICKLE1, P3H1, LRRFIP1P1, ADM2, B3GALNT1, ZFHX2, XXYLT1, KBTBD7, ZNF605, MPHOSPH8,
ZNF18, ATP10D, ZNF84, TRMT13, TTC23, HCN2, TBCEL, COL1A1, CNEP1R1, NAPEPLD, NUDT17, ZDHHC9, MCU, MTDH, TMEM87A, SS18, ZNF24, NACC2, CRIPAK, FAM3C, DYNC1I1, AC074141.3, ATP11B, SUSD6, IFNAR1

Transcription factor: ZNF547 (zinc finger protein 547)
